Organism: Mus musculus
Source: Alliance of Genome Resources disease annotations
Evidence codes: IEA electronic annotation; TAS traceable author statement

Associated genes (2):
- Trp63 (transformation related protein 63): implicated via orthology, IEA based on TP63 (Hsa)
- Arhgap29 (Rho GTPase activating protein 29): implicated, TAS (Arhgap29<em1Cya>) PMID:40230422

Disease: EEC syndrome
A syndrome characterized by ectrodactyly, ectodermal dysplasia, and orofacial clefts (cleft lip-palate).
Identifier: DOID:0060782
Synonyms: cleft lip-cleft palate-lobster claw deformity syndrome; ectrodactyly-cleft lip/palate syndrome; ectrodactyly, ectodermal dysplasia, and cleft lip-palate syndrome; ectrodactyly-ectodermal dysplasia-clefting (EEC) syndrome; ectrodactyly-ectodermal dysplasia-clefting syndrome; Rudiger syndrome 1
Parent terms: is a autosomal dominant disease; is a ectodermal dysplasia; is a syndrome; is a cleft palate; is a cleft lip
Child terms with annotated genes: ectrodactyly, ectodermal dysplasia, and cleft lip-palate syndrome 3 (1)
